microRNA set: GSTP1
Species: Homo sapiens
Database: miEAA, NPInter precursor

microRNAs (2):
hsa-mir-107, hsa-mir-6838
